regulation of cilium assembly (GO:1902017)
Mus musculus, miEAA, GO Annotations indirect mature

microRNAs (50):
mmu-miR-1194, mmu-miR-1195, mmu-miR-1199-5p, mmu-miR-136-5p, mmu-miR-149-5p, mmu-miR-17-5p, mmu-miR-181a-5p, mmu-miR-186-5p, mmu-miR-1930-5p, mmu-miR-1950, mmu-miR-203-3p, mmu-miR-210-3p, mmu-miR-24-3p, mmu-miR-297b-3p, mmu-miR-3059-5p, mmu-miR-3064-5p, mmu-miR-3085-3p, mmu-miR-3089-5p, mmu-miR-3105-3p, mmu-miR-3105-5p, mmu-miR-3106-5p, mmu-miR-324-3p, mmu-miR-335-3p, mmu-miR-337-3p, mmu-miR-344b-3p,
mmu-miR-370-3p, mmu-miR-384-3p, mmu-miR-425-5p, mmu-miR-448-5p, mmu-miR-466a-3p, mmu-miR-466d-3p, mmu-miR-466d-5p, mmu-miR-466e-3p, mmu-miR-466f, mmu-miR-466i-5p, mmu-miR-466k, mmu-miR-466l-5p, mmu-miR-466n-3p, mmu-miR-467g, mmu-miR-470-5p, mmu-miR-494-3p, mmu-miR-5098, mmu-miR-539-5p, mmu-miR-546, mmu-miR-669f-3p, mmu-miR-669m-3p, mmu-miR-686, mmu-miR-691, mmu-miR-706, mmu-miR-9-5p
